Cell type: Plasmacytoid dendritic cell(pDC), Esophagus, Esophageal Cancer
Species: Homo sapiens
Database: CellMarker 2.0
Cell Ontology: CL:0000784
Papers: A pan-cancer single-cell transcriptional atlas of tumor infiltrating myeloid cells. Cell 2021 (PMID 33545035)
Tissue: Esophagus
Condition: Esophageal Cancer

Marker genes (1):
- LILRA4 (leukocyte immunoglobulin like receptor A4): experiment (PMID 33545035)
